CDH16 (Homo sapiens): relations recorded in curated interaction databases

CDH16 interacts with BLK (BioGRID) [PMID 33961781]; BMPR1B (BIND) [PMID 15761153]; CELSR2 (BioGRID) [PMID 33961781]; CENPN (BioGRID) [PMID 33961781]; CNTNAP3 (BioGRID) [PMID 33961781]; CRYAB (BioGRID) [PMID 18343407]; CTNNB1 (HPRD) [PMID 15023525]; DAG1 (BioGRID) [PMID 33961781]; DCBLD1 (BioGRID) [PMID 33961781]; DCHS1 (BioGRID) [PMID 33961781]; EFNB1 (BioGRID) [PMID 33961781]; EGFR (BioGRID) [PMID 33961781]; FGFR1 (BioGRID) [PMID 33961781]; G6PC1 (IntAct/BioGRID) [PMID 21988832]; GAS6 (BioGRID) [PMID 33961781]; ICAM4 (BioGRID) [PMID 33961781]; KLK6 (IntAct) [PMID 32814053]; LTBP1 (BioGRID) [PMID 33961781]; NEK6 (BioGRID) [PMID 33961781]; PCDHGA11 (BioGRID) [PMID 33961781]; PCDHGC3 (BioGRID) [PMID 33961781]; PTPRF (BioGRID) [PMID 33961781]; PTPRS (BioGRID) [PMID 33961781]; RPL14 (IntAct/BioGRID) [PMID 30021884]; RPL23 (BioGRID) [PMID 33961781].
CDH16 interacts with SLC30A1 (BioGRID) [PMID 33961781]; SLC39A6 (BioGRID) [PMID 33961781]; TFB2M (BioGRID) [PMID 33961781]; TGFBR1 (BIND) [PMID 15761153]; TRIM24 (BioGRID) [PMID 31753913].